Organism: Mus musculus (genes given as human orthologs)
Source: Harmonizome dataset Allen Brain Atlas Adult Mouse Brain Tissue Gene Expression Profiles
Set type: tissue
Association: gene-tissue associations by differential expression of gene across tissues
Measurement: gene expression by in situ hybridization

High expression (839):
SLC5A8, GDF5, RPL7L1, KIAA1549L, DUSP23, UBE2E1, SRA1, TRPV2, SPRED3, OR10A2, TAS2R31, KRT1, LAS1L, ZDHHC1, TERB1, TRIM6, CCL1, FABP1, LLPH, TMPRSS15, CFAP90, ADAM33, VGLL2, CHIC2, CDH10,
KRTAP15-1, TMEM40, TAS2R10, GK, ETF1, HMCN1, POF1B, ADGRL1, AFAP1L1, USP42, CDKN2A, SH2D4A, KRT36, TDRD5, PROM1, NEIL2, RBPMS, KBTBD12, CNGA1, PPP1R21, TBC1D32, NUDT4, USP12, CASP16P, GOLGA4,
KEL, ACYP1, GNGT1, UBQLN4, PBK, SCHIP1, HIVEP1, CDKN3, IMP4, MCM9, MAP3K10, CYCS, PKP4, PEMT, KCNK4, TYROBP, CLEC7A, ATP23, ALAS2, C5orf46, CLEC10A, OAS2, CYP2C9, SV2B, FBXO4,
OR6K2, MAP6, GPR3, DUSP7, RAB33A, RORC, FRMD6, OR2T6, ERICH1, BRK1, ELP4, NCAPG2, SLC35F2, ZNF286A, SPIN1, FER1L5, SPRY2, TADA3, TNNC1, NEUROG2, UPF3B, CHIT1, CCNYL1, CD300C, SEL1L,
POT1, TRPM1, HERC4, CPSF4L, PRDM1, PDSS2, SIM1, TCEANC, NEUROG3, ATR, TKTL1, CCT6B, CAMK1, DNM2, PRSS45P, IL36B, CHD5, AMBP, AHR, C8G, NFE2L1, TMEM107, FTH1, NUDT7, CHMP6,
ZFYVE21, ZBTB39, CLDN4, DSC1, TRIP13, ADRB1, GATA1, GBP3, BEST1, TSTD2, DCLRE1B, CCDC175, R3HDM2, GULP1, ABCA12, CCDC73, TMEM50A, DPP4, SAPCD2, JPT1, ASB10, SORCS3, ASAP2, PUM1, TMEM52,
CYTIP, FAM234B, SCUBE1, RNF169, GEMIN6, INAVA, DNMT3L, TATDN3, NHLRC3, HERC3, SLC11A1, TMEM202, ASAP1, SERPINB2, UGT2B17, TNFRSF8, ETFBKMT, AK9, QRFPR, SNW1, CARNMT1, LRIT1, SIX6, MYO1G, S1PR3,
SLC13A2, TUBAL3, DPYS, SLC22A16, TMEM54, PCDH10, EFCC1, CTBS, KIF21B, SUSD5, OR56A3, MEIOB, ANKRD17, CCDC185, IL5RA, ATAD2, ZBTB43, GRIA3, NMB, TNKS2, KIF20A, TMED9, TMEM63C, MADD, PAK1,
BRINP2, CR2, PDE8A, NOXA1, CXCR3, MAGI2, SIRPB1, OR4K1, PCLO, PRPS1L1, CHAC2, CAPG, METTL5, ADAD2, LRRC30, DPEP2, RHOF, MECP2, WDR17, SETDB2, KCNV1, ZNF524, OR4K2, BBS5, C4orf36,
TGM6, CD300LD, FRZB, CACNA1S, LOC100505767, SCP2D1, ANGPTL4, CES5A, KIAA0040, RFC2, NPY, ARSI, OR7C1, SPIC, NPHP1, LMLN, NEDD1, STX11, KCNB2, IL1RN, CD84, SERPINB7, IL5, UBE2U, OLFM2,
TPI1, TNPO2, NDUFAF8, SLC6A19, OR2V2, SAG, GSTM1, IFITM5, SH3BGRL3, TRIM23, TPPP, SLITRK1, SLC51B, NOL4L, SLC9A9, KPNA7, NEB, NQO1, C1QTNF6, MYH13, SELENOV, TPR, ARL14, PMS2, CEP170,
OGA, GXYLT1, CBL, FLJ22184, UBTD2, SLC39A10, SERPINA5, OR1L6, SMIM7, GAPDH, PRR15L, SACK1E, RYR2, ARMCX3, RTP1, MED9, RAB44, DPY19L1, LOXL4, C14orf119, TRMT1L, PPP3CC, ELAPOR2, NCAM2, CIAO2A,
CD22, SOX17, ZNF287, PPARA, MDH1B, BICDL2, ZKSCAN5, AQR, FKBP15, P3H2, EXOC3L4, USP43, ACVR1B, FTMT, PRRT4, CDK11A, TSSK1B, DACT2, SMPX, CEACAM19, RAB12, TUSC2, GMPR, TTYH1, BARD1,
TSPAN5, TFPI2, CALCRL, TPH1, SMC4, TMEM231, MARVELD2, COQ10B, OR10S1, WASF1, KCNH6, OR1D2, EOMES, FBLN2, SH3GLB2, RIPK2, PIN1, GRAMD2A, LACTB2, SLC9B1, PCSK2, SCGB3A1, ASB12, RNF133, HIVEP3,
MAGEB1, FPR2, TTPAL, MFSD2B, CDKN1A, TJP1, FCHO1, DNAJC5G, WDR38, C2orf80, GKN2, ADAP1, STARD8, B3GAT1, CAMSAP2, ZBTB38, MTR, ARPP19, HEPHL1, LAPTM5, HOXA6, DHRS4, PLA2G1B, HEXD, KNTC1,
FAM162B, GADL1, ABCB11, SLC43A3, EIF3C, AKAP7, OXGR1, DLGAP2, TAF12, OR10V1, GNG4, TMEM151A, RNF216, MYCBP, GPR156, EVI5, SLC38A11, NLRP9, TADA2A, CACFD1, SORL1, H3C15, GABRR1, CDH12, SNAPC2,
NOL4, CRABP1, MEI4, SLC6A14, TMEM181, UGT2A1, MYOCD, HPSE, LRP4, EGR1, KNG1, RSPO1, MFN2, ACOT4, IRF2BPL, TRAF4, POLR2F, CACNA1B, MRAS, NT5C3A, SCGB1A1, LRFN3, OR56A4, USP44, KCTD13,
PTN, NEK8, LBR, JAKMIP2, C16orf78, OR6B1, CABP2, DHX9, FXYD5, OPA1, CRY1, CLNK, LOC152586, COX15, GRB2, ZNF780B, LYPD5, C9orf152, GIPC1, LIN7B, ADAM20, WNT2, FIGLA, ITGAV, DUSP6,
AMPD1, BRAF, SMAP2, CLCF1, PNPLA5, PLPP5, C1orf162, STON2, TLK1, RIOX1, HSPG2, EVC2, ZNF655, GOLGA7B, PRND, GKN1, GIPC2, NXPE4, PHRF1, RAPSN, NCF1, TMC2, FZD10, EFNA4, OVCH2,
ADNP, PIP4K2C, SI, DOC2A, ECD, STMN2, MARCHF10, IL15RA, OR52L1, CHRM3, GPR158, FHOD3, HLTF, ITGB6, MED13L, VMP1, MGME1, CCDC17, TM4SF5, DHX35, CLEC4A, OIP5, OMP, ACRV1, MMP21,
ERI1, CCL5, ERCC1, MAPK11, BTBD16, IL4I1, RAB5A, TMEM215, KANK3, BOLL, PRDM6, TIMM23, CCDC57, DHX38, DUSP14, SMOC2, RASAL2, GUF1, PACS1, SPATA22, KCTD17, ZBTB34, FAM171A1, EPCAM, CDK13,
ZNF14, SLC22A14, ADCY2, OR8D4, TXNDC17, DUOX1, FBXO48, UMOD, CACNG3, PLCB1, MSLN, NCF4, TRIM17, CCDC88A, E4F1, GNAI1, ZNF770, RELCH, SLC16A7, CCDC80, CYP21A2, RNF7, ESF1, EPOP, PTGES,
SNTG2, SRD5A2, NDC80, ARV1, SART1, TRIM45, CYB5A, PSRC1, ACOT1, OR4K5, MEIOC, LMTK2, MPHOSPH9, ZDHHC19, THRB, KAT2A, UBN1, ALG10, ODAM, CYFIP2, RB1CC1, IFT74, SPMIP3, LINGO1, GHDC,
ARRDC5, MIXL1, BLOC1S3, PIGW, SPATA25, TEPSIN, HCFC2, FSCN1, CD40LG, CDK9, FPGS, MTDH, ZDHHC11, OSTM1, PRMT6, CCDC27, SLC46A1, NANOS1, MSL3, TAAR6, QRICH1, CSNK1A1, OR1Q1, SLC16A8, POLDIP3,
MRPL16, THY1, CDHR1, METTL27, KLF10, PPP3R2, LRRC4C, ZNF771, S100A6, TUT4, FBXO34, NPM2, VAPA, EPB41L2, PRICKLE1, VAMP5, MLIP, PAMR1, TECRL, NINJ2, RASA2, BTBD10, SNX10, RAB3D, OR52B2,
AQP7, TEX35, HRH3, BDP1, LRRD1, C11orf52, REC114, DNAL1, AIPL1, MROH6, SOX4, LYPLAL1, LRRC10B, ENTPD8, KRT82, ZNF648, CSN3, HTR7, SLC12A1, FAM117B, MBIP, DYNC1H1, WDR27, C6orf163, S100A4,
PLA2G12A, ATP6V1D, TRIM21, NLGN1, GCDH, TEX55, FGF16, ABCB6, ZNF416, TTC8, ZFP62, ZC4H2, TPPP2, FUBP3, CENPO, BUB1B, ZDHHC16, SEC61B, SNUPN, PRP4K, GATAD2B, FMN2, SLFN12L, ZNF43, NAT8B,
OSBPL8, PCDHB5, ZNF518B, PEX26, PEDS1, DMAC1, CIMIP4, SREBF2, ORC2, C1QTNF3, ZDHHC24, TERB2, H1-3, SPNS3, LPCAT1, FIRRM, OOSP2, KLF12, COG3, PHF21B, NFKB2, SERTAD1, OGFOD2, TMEM14A, OTUB2,
VIPR1, R3HDM1, GCNT1, PFN4, CAMKK2, CCDC124, IKZF4, LIPN, LAMP5, SELP, PPME1, CXCR4, CEP89, FBXL2, PCDHGA7, ADAM15, CMTM2, MTHFD2L, CASK, GNL1, GPR19, ROBO2, PUS3, B4GALT2, B3GNT3,
ZNF668, BRINP1, RHOH, VWDE, ZDHHC2, SLC6A2, MST1, ZNF382, RAB8B, PPP1R37, C1QTNF4, OR1B1, RRAGD, RGS20, FBXW7, ATP6V0D1, ZBED5, BRAP, CEACAM20, KRT75, PCNA, SRPK2, CXADR, PRSS27, LOC100129520,
STXBP4, TTC9B, SH2D4B, FMO2, SNX18, RSBN1L, DRP2, CTNND2, FCRL5, CTU1, BORCS8, SLC7A7, PPIL4, SLC2A6, FYRD1, GDPD4, LMBRD2, DCUN1D3, AVIL, PPIC, SIRT4, E2F7, GLIPR2, AKAP6, EEF1AKMT2,
FOXA3, SLC44A5, FBXO47, UBE2M, DOCK2, CLPB, ABCD2, KCNB1, MAP2K2, STX6, SAXO1, SMAD9, BTG2, C11orf91, ZFR, UBR3, ATP2B3, GMEB2, PPM1K, SCN2A, UBE2E2, C9orf43, SNX13, IRAK4, CAP1,
SIX5, PKN1, PCDHGC5, POFUT3, ING5, SCGB3A2, NACC1, SCAI, PDE8B, DEUP1, NASP, PALM3, BPI, ZNF558, ABHD14A, QRICH2, SUPT4H1, CCDC93, BABAM2, SPRED1, KRT6B, CORT, DACT1, SIT1, LYST,
KLHL2, PPP3R1, PSME4, TMEM44, KRT71, IL36A, ATP2C2, ANKRD1, NGEF, PCCA, GZMA, SLX9, COX7A1, XPNPEP1

Low expression (741):
NAT8, ORC3, HPN, MAGEE2, YARS1, FSHB, VPREB3, FBN2, NUAK2, FOXO4, SLC23A1, RCAN3, CIAO1, HOXA9, FBN1, COX18, PNPLA2, LPP, PYCR3, EPHX3, PLAAT3, TIMM17B, AGMAT, NHS, C2CD2,
PHF20, RHOD, COA4, POU2F1, LY6D, NOP53, CCND3, ZCWPW2, NCR1, SLC2A5, CPED1, ELOVL1, ITPR2, ZNF35, AGPAT2, OR4D5, ELMOD3, TAAR9, SLC43A1, REC8, B3GALT5, TEX30, ADCY10, KCTD5, CARD19,
EFHD1, NXPE2, ENTPD3, ENPP6, BET1L, DMC1, NKRF, OR5A1, A2M, DIP2C, TMPRSS11A, WASHC4, PKHD1, MMP8, MICB, ZBBX, NDST2, TAS1R1, LIPE, LOC100130301, GLB1L2, LAT, PTAFR, EFCAB9, ARHGEF40,
ETS1, LRRC18, IGSF23, PAGR1, SRPRA, AMPD2, AP5S1, POMC, PRSS42P, PAPPA2, RCL1, KRT18, PRLR, KXD1, ZFX, FNTA, LIAS, ENKD1, NKG7, HCRTR1, SPRR3, RGCC, IL12RB1, PPOX, CPB1,
OR52H1, CYP26A1, MDK, MNMIP1, BMP15, WNT2B, MRPL10, TEKT5, CSTA, GOSR1, CFAP74, STAT1, ENGASE, FZD4, COX16, RASSF6, PGPEP1L, ZC3H12C, NRM, TAF13, ZNF521, COMMD8, LAD1, GABRA6, LAMTOR2,
EXOSC3, EPHA1, MRPL35, PGD, MEF2B, CYTL1, POU2AF1, SEMA3B, HGD, NDUFV3, LAMB2, GTF2H4, TMEM41A, CIITA, PGM3, LDLR, LFNG, GFRA4, QPRT, DRAM1, FOLR1, CCDC63, FASTKD4, SLC38A12, MROH9,
RNASEH1, TAS2R4, TRAM1L1, GSDMD, SUOX, KAT2B, SLC29A1, OR1N2, FAM111A, DNAJC3, TMEM255B, PDK3, GPHN, BAZ2B, IL33, BLMH, EFEMP2, BTLA, ADCY7, IL7, ZIC4, GPR108, CLDN2, C4orf50, EVA1B,
ABRACL, FBXO36, XPO4, GPSM3, SPTA1, NFKBIE, MCM3, F13A1, MAPK1IP1L, HNF4A, TAT, CNTFR, DNAI7, UBE2D2, ADAMTS14, ASTL, MYO1C, BPIFC, SYPL2, SLC19A1, MEPE, YIPF6, PLEKHA8, TSPAN6, LRRC69,
RWDD4, GALM, ACSM2A, BTC, AMIGO3, TTLL8, YIPF3, SPINT1, DPY19L4, POLM, MYBL1, PAPSS2, OFD1, CDC25A, TSC22D4, F10, FGR, VSIG10L, SPINK5, CDKN2D, GSTM4, THUMPD2, CA9, CLEC12A, CLCN5,
SDR16C5, IMPG1, TMCC2, FAM234A, CPA3, BOC, RABL2A, TCIM, JPT2, ACKR4, MRAP2, OR13D1, CYP26B1, AAMDC, DNPEP, TIPRL, TRIM28, SGK2, ABRAXAS2, ST8SIA4, RHOJ, MED12, TBC1D7, SMIM1, PIWIL4,
AP5Z1, TTC21A, BTD, HCAR1, GABPB2, ADGRE5, OXT, IQUB, HK2, HEMK2, SLC25A20, RPP40, CHST3, RBPMS2, CFAP45, MEGF11, KCNE2, ANLN, EPHB4, GNPNAT1, MAFK, CCL24, HMX1, OR51A7, PARN,
ABCA1, FAM120B, GPR37, QTRT2, ATAD2B, CD209, APEH, PATL2, DGKQ, DDX31, YWHAZ, CRIP3, BMP4, REM1, TEX261, NUP43, RAB43, GARIN1B, NUP37, IL33R, NSL1, PKHD1L1, RPRD2, LTBP3, FBXL18,
MAP3K8, RNF115, APCS, MAP3K6, IL1R1, IFT46, TXLNA, PCBD2, COL14A1, PNCK, MTRR, SLC26A2, INPP4B, FZD9, ASGR1, HNF1B, ODAPH, TC2N, STAT5A, DAP, MAB21L1, MITD1, NDN, CSTB, CFAP221,
ZNF764, PTPRCAP, STARD10, PRKCD, C5AR1, TMEM125, FZD5, OCSTAMP, KPTN, HMX3, PHOSPHO2, SPTB, SRGAP1, NXN, CCDC178, SCARF1, MEX3A, ATG10, EVPL, RAP2C, PDLIM2, UBXN10, DDIAS, HABP2, ATP13A4,
CGNL1, TBX15, TMEM208, PPFIBP2, DENND1B, GINS4, CDH3, DCXR, OR52J3, MPP4, TSC22D1, AK8, ALDH1A1, ITGB1BP1, PROX2, ACY1, PAM16, ITPRIP, VDR, STMN4, WRN, SFXN4, NKAIN4, YIF1A, LRRC52,
COP1, ADAM29, RUNX3, NUPR2, GAS1, B3GNT5, PRSS58, GGACT, HCCS, CCR2, RXRB, RYR3, KRT27, ELL3, TMEM177, PHOX2B, COPRS, STX18, EGFL8, GSS, FREM1, ZNHIT6, LRRCC1, MROH7, NDUFS8,
INO80C, TMEM50B, GCKR, TESMIN, ADPRHL1, SHCBP1L, MAD1L1, POU2AF2, IVD, EPB42, MUC5B, BDKRB2, UBXN11, RAB3IL1, HESX1, CYP4F22, ELOVL2, DPEP3, TRAF7, HSPB7, MRPL9, MRPS35, ZNF423, EPCIP, TMEM37,
SLC24A5, CBFB, TRIM29, MS4A8, TMBIM4, TMEM87B, ANAPC4, SYCE2, DAB2, ISOC1, DCPH1, P2RX5, TEX47, NEK1, OMD, ME1, TRAF3IP2, STEAP1, OTP, RBL1, PLA2G7, REEP5, ADAM32, IL16, ZNF473,
ZNF566, MIF, RASAL3, MYBPH, NFKBIB, KIF13B, PPARD, HYCC2, COL5A3, LIMK1, TEKT4, TNNI3, SCNN1G, SMPDL3B, LIPK, MPI, CHLSN, STK36, MAFG, FNTB, WDR81, C9orf85, IPO8, RSAD2, EDA2R,
TNS3, ZHX3, PLG, RAP1GAP, IRX2, PDILT, KLHL24, IRAG1, UBQLN1, GRAMD2B, FASN, INTS4, EIF2B3, PTPN18, ZFP92, SLC5A3, VMO1, CMBL, ZDHHC20, OTX2, C21orf91, KLK12, PCNX3, EARS2, PADI6,
ALDOC, PNPLA7, GPR18, ADAMTS2, LRRC39, SLC16A14, POU2AF3, KLHL36, ANKS6, PICALM, SERPINI2, EMG1, SEPTIN14, CCDC34, SCN9A, MED31, IFNG, MCRIP2, SLC2A4, PDCD2, ZNF384, CCDC137, C15orf61, GNB2, PLOD1,
ZBTB11, IL6ST, DNAJB12, ITGA5, GPN1, EXOC4, AIFM2, EMCN, ECI2, HLX, ADIPOR2, ELF4, SIRAL2, NYNRIN, COQ6, GRTP1, CPTP, CIMAP2, KRT8, OLIG3, PAQR3, AGA, TEK, SFT2D2, LHFPL1,
MED27, GOLIM4, CNOT2, HOXD8, CALU, CRAT, HOXC4, AS3MT, ALX1, FHDC1, SUSD3, TAL2, ALKBH3, RNASE13, SZT2, PCP2, CYTH2, PHF7, PGR, IGFALS, MARCHF2, SLC27A2, ASB6, MYL2, LSG1,
KATNA1, NME4, ADGRG3, PPP1R3A, STRC, MSGN1, SPAG4, FMO4, ST6GALNAC3, COMMD5, TGFB2, FN1, HDHD3, SLC16A9, ZUP1, DLX3, FIGNL1, NKIRAS2, LZIC, SMO, POLR3G, GRIN2D, TIMM10B, HOATZ, GPR33,
LHX1, HDX, ARL9, FGF13, PGF, NIM1K, PALM2AKAP2, HIGD1B, CTPS1, RELA, TRAF5, GBP4, NLRC4, CLDN1, AKTIP, VEZF1, PLLP, RD3, TGM5, CCT8, TRABD, HES7, DUS2, CHD2, CREB3L1,
CBR1, PASK, UCP3, TIPARP, MKLN1, SIAH3, ADPGK, FSIP1, VPS18, TSHZ2, FRRS1, CD81, SLC4A2, RBMS3, NIT2, IL2RG, CSF1, LY75, ABHD14B, ZKSCAN2, CST5, TAB1, GALNT6, EIF1B, SEC16B,
REST, MRPL39, PRKCA, CLIC6, CARMIL3, PIPOX, GFM2, ENPP5, TRAF2, QDPR, SLC18A1, IDO1, VARS2, DRAM2, ZMYM4, CYREN, INSL5, STK3, CDH4, TRIM59, YWHAQ, CYSLTR1, PRSS36, TEX13A, ZNF358,
SPACA7, CCR7, TKFC, MKI67, GAB2, POU5F1, MRPL55, RHBDF2, F9, EFCAB11, UBE2F, AGMO, SAMD4A, NT5C1B, ITIH2, HTR1B, UNC45B, HAX1, KANK2, MMP27, DQX1, ITGA9, RPN2, TNFSF14, F3,
UBE2R2, POFUT2, ARHGAP28, FBXW8, GC, GCK, FAM199X, NAPSA, SPATA4, SYNC, COX6B1, LRPPRC, LOC101928761, BLOC1S5, CXCR6, FAM149A, LRRC1, ACOT12, GPR84, ECHS1, CIDEB, SDSL, GALR1, PRIMPOL, ATL3,
LRRC72, DNAH9, TARM1, CTSC, GJB3, BCO1, TTLL3, TEKT1, CCL28, BBOF1, CTSB, CCDC13, TMEM9, FZD8, ANXA10, KPLCE

Set: Orbital area, ventrolateral part, layer 2/3
